# EN2 (engrailed homeobox 2)

Organism: Homo sapiens
Source: ChEA3 tissue library, colon
Content: genes co-expressed with the factor in samples of this tissue

Co-expressed genes (300):
TBXT, PASD1, CRYGN, MRPS36P5, LIMS4, AC090018.1, WNT6, UROC1, STRA6, KRT74, BTG4, AC087762.1, NELL2, FGF3, RP11-19J5.1, PADI3, CD8B2, MYH7B, CST9, APEX2, KRT23, ERVMER34-1, KCNJ5, CHRND, KRT83,
DUXAP2, RP11-69M1.1, NGFR, MYMK, ANO4, RP11-485B17.5, RBP1, SMIM10, PSG1, MUCL1, FOXL2, DKK4, SLC48A1, RASGRF1, GPX5, SCN5A, CNPY1, ISM1, CEACAMP7, TNP1, SP5, SPATA19, CALHM3, CHST13, SLC6A18,
PRR9, GLI3, COL9A3, SMCO2, APCDD1, DBH, SYK, IRAK1, ADAMTSL2, GSX1, MAP7D2, ADRA2C, PSG10P, RAD21L1, IMPDH1P4, PRR18, RASL11B, ZDHHC9, GAD1, OR7E19P, SLC25A24P2, FAM43B, MBD3L1, S100A3, CLSTN2,
TMEM163, SLC7A8, ETV5, ACTN1, JPH3, WFDC9, RP11-666A20.3, MRGPRE, CEP112, SSX19P, PSG11, IGFL1P1, DAMA-236L13.19, RP13-77O11.11, CLPTM1L, UBE2V1P10, CEACAMP8, ALK, SPTB, OR7E163P, LOXL4, RP13-77O11.12, ASB4, SLC1A5, FGF20,
PRAG1, PRR20A, PRR20B, PRR20D, PRR20E, SHOC1, RP11-118M12.2, PRR20C, FGF18, ZC3H11B, MAGEB6, AP1S2, PPFIBP1, CUL4B, METTL9, UPF3B, LRRC37A13P, ATP6AP1L, DHX33, RASL10B, LL0XNC01-116E7.1, NSMF, HPRT1, CHST11, SPANXN5,
AC009237.17, AC009238.7, HOXC8, SLC2A3, ABCD1, KIF26B, RP11-98L5.4, C1GALT1C1L, AC004967.7, ADAM20P3, EIF5A2, KRT71, ETV4, RBBP7, MCM7, DEPDC7, GPAA1P1, TOMM34, IFNL3P1, KLRG2, RAB39B, SIGMAR1, PSG9, FAHD2B, TNNC1,
CBS, RP11-125H8.1, TNS4, MUC16, PDZD2, ABTB3, ATIC, MOSPD1, LRRN4, NFE2L3, RP11-510P12.1, RP11-251G23.2, KRT5, FOXM1, EIF5A, ZNF704, EDAR, PPME1, SLC13A3, NMNAT2, MUC21, HMGN1P9, SCRN1, SUSD4, CDKN3,
FBXO17, BMP7, FAM156A, CENPO, FTSJ1, LIMS1, SLC38A8, KRT81, SPIN3, RINT1, EGR4, GABRA3, FOXRED2, RP11-305F5.2, MAGEB6B, CEACAMP11, FABP3, ADRA1B, CST1, SLC16A6, COLGALT2, EDARADD, SSC4D, LAS1L, PDAP1,
SLC38A5, RP13-379L11.3, PSMC2, LL0XNC01-116E7.5, SRPK2, PIMREG, LRRC37A16P, PUS7, HOXC5, DDIAS, PADI1, YWHAE, C17orf100, NANOS1, KIF4A, GJA3, ZNF385A, AC108868.3, AKAP14, ADAMTS8, SCML1, ITGB5, UTP14A, CYTH3, BCL2L1,
HOXB8, NONO, SMC4, KCNJ1, KRTAP3-2, TAF9B, TTC29, CCDC3, CST9LP2, HMMR, ABLIM1, TH, AOPEP, DNAJC2, SMIM12P1, NKD2, DBF4, TEX261, GJC3, AURKA, TCEAL4, SMARCD1, FBXO36P1, PLA2G2E, PDE4D,
PNMA6B, TPD52L1, ZNF849P, LIMK1, DOCK9, KLF14, RP11-73M18.2, RCN1, PHTF2, YWHAQ, PAM, BHLHE23, NAT16, BMP4, LY6G6D, TAF6, CYB5R2, COX6CP2, PSG8, CCT5, KRT80, RP11-651K21.1, HCN2, HSPA12A, KCNQ5,
MBTPS2, GDF1, GMPS, SMC1A, POU3F1, CDC25B, DCLK1, POM121C, POM121, MIMS2, PCNAP4, RP11-216M21.4, CKMT2, POLA2, TGM2, AFAP1L2, RAD51AP1, RBM20, HMGN1P17, TRIP13, TRIM29, LGR6, SMKR1, KRT75, SLC35G2
